GO term: tRNA cytidine N4-acetyltransferase activity
Species: Escherichia coli K-12
Database: Gene Ontology annotations
Description: Catalysis of the reaction: a cytidine in tRNA + acetyl-CoA + ATP + H2O = ADP + an N4-acetylcytidine in tRNA + CoA + H+ + phosphate.
Identifier: GO:0051392
Synonyms: tRNA N4-acetyltransferase activity
Parent terms: is a N-acetyltransferase activity; is a catalytic activity, acting on a tRNA
Aspect: molecular function
Evidence codes: IBA biological aspect of ancestor; IDA direct assay; IEA electronic annotation

Genes annotated directly (1):
- tmcA (tRNA(Met) cytidine acetyltransferase): enables, IDA PMID:18668122; IEA; IBA
